Organism: Pseudomonas aeruginosa PAO1
Source: Gene Ontology annotations
Aspect: biological process
Evidence codes: IBA biological aspect of ancestor; IEA electronic annotation

Genes annotated directly (1):
- PA0387 (non-canonical purine NTP pyrophosphatase): involved in, IBA; IEA

Further genes annotated to more specific terms (3):
- PA3043 (deoxyguanosinetriphosphate triphosphohydrolase)
- PA0935
- dgt (deoxyguanosinetriphosphate triphosphohydrolase)

GO term: purine nucleoside triphosphate catabolic process
The chemical reactions and pathways resulting in the breakdown of purine nucleoside triphosphate, a compound consisting of a purine base linked to a ribose or deoxyribose sugar esterified with triphosphate on the sugar.
Identifier: GO:0009146
Synonyms: purine nucleoside triphosphate breakdown; purine nucleoside triphosphate catabolism; purine nucleoside triphosphate degradation
Parent terms: is a purine nucleoside triphosphate metabolic process; is a nucleoside phosphate catabolic process
Child terms with annotated genes: purine deoxyribonucleoside triphosphate catabolic process (3)
